Organism: Homo sapiens
Source: Enrichr library MAGMA Drugs and Diseases
Set type: genes mapped to variants associated with a trait
Resource: https://github.com/nybell/drugsets/tree/main/DATA/GENESETS

Genes (15):
APEX1, CYP1A2, CYP2C19, CYP2C9, CYP2D6, EHMT2, G6PD, HSPA4, LTF, MPO, NOS1, PLA2G2E, PTGS1, PTGS2, TDP1

Gene set: Nimesulide
